Cxxc1 (CXXC finger protein 1) (part 2 of 3)
Mus musculus, TFLink, small- and large-scale evidence

Targets, continued:
Clasp2, Bcat2, Mtnd4, Otulinl, Dcps, Pcnp, Fanci, Rad51c, Zmat3, Nob1, Gk5, Rgs19, Xrcc4, Hyal2, Cog4, Tmem132e, Rab1b, Ilf3, Rnf157, Mrs2, Rabepk, Rcc2, Nadsyn1, Map3k5, Med6,
Gatb, R3hcc1l, Camk2n1, Man2a1, Tmed2, Rtn4ip1, Spata13, Tiparp, Nfs1, Nup37, Skp2, Slc25a30, Sugt1, Rgs7, Ksr2, Ets1, Taf9, Ccdc167, Cln8, Scn8a, Cmklr1, Idh1, Crtc1, Lancl2, Dcakd,
Xbp1, Morn1, Supt5, Acot4, Mapk8ip3, Slc25a40, Arl13b, Rbms3, Ankrd13d, Tia1, Anp32e, Nifk, Klf4, Wdr31, Rxra, Axl, Anp32a, Btbd3, Psmd3, Cops8, Etfa, Ubn2, Gne, Mex3b, Trit1,
Polr2h, Zfyve26, St3gal2, Ywhaq, Pcdh17, Alg10, Tmem230, Tmem184c, Cdc42se2, Lonrf1, Uck1, Ccdc39, Tmem126b, Nme1, Brms1l, Sidt2, Asphd1, Thrap3, Thoc2l, Syt1, Slc72a1, Arhgap12, Zfp707, Cnih3, Pacrgl,
Clmn, Pmpcb, Sel1l, Dnajc21, Glce, Sypl1, Grn, Rbm22, Birc6, St3gal3, Ash1l, Cnot12, Dusp13, Zranb3, Abhd11, Dnm1l, Orc4, Ethe1, Hibadh, Cracr2b, Aff1, Mpp2, Xk, Cisd1, Myh7,
Pex19, Gnai1, Klhl17, Iscu, Zscan12, Cep126, Rnf214, Abcc5, Abcb9, Unc50, Decr1, Bbs4, Gyg1, Coq6, Gnaz, Ubxn10, Tsg101, Nme7, Usp49, Casc3, Slc2a8, Mrpl20, Slc35f5, Cln5, Bola3,
Dnajc24, Eno2, Esyt1, Fancf, Saal1, Washc2, Mettl1, Elovl2, Smndc1, Gpatch2, Ckap5, Xpnpep1, Cldn12, Hspa13, Gpr153, Slc1a1, Kcnma1, Smim17, Klhl9, Ppp6r1, Dhcr24, Mark3, Phax, Nradd, Lztfl1,
Zcchc4, S100a16, Procr, Slc15a4, Rpgrip1l, Tmem183a, Gss, Pfas, Pabpc4l, Csrp2, Gnb1, Mydgf, Nup153, Bub1, Swsap1, Rpl13a, Tdrd3, Celf3, Rpl9, AA474408, Rpusd1, Xndc1, Uba5, Cd47, Timm23,
Gas2, Rps16, Zbed3, Arhgef28, Plekha4, Slc9a8, Fam117b, Ccl25, Cnot11, Rps14, Pbdc1, H2ac4, Pdcl, Cpd, Utp20, Zzz3, Bcas3, Anln, Rnft2, Hadhb, Slc4a3, Taf5, Spdl1, Panx1, Klhl28,
Mfn1, Gucy1a2, Tmem127, Fam222b, Col26a1, Btbd1, Preb, Erh, Pald1, Slc25a44, Hrob, Tnfrsf1a, Snrpb, Zik1, Inhba, Hmgcs1, Rad1, Ap2a2, Tyw2, Csnk1g2, Trafd1, Pecr, Fhl1, Pigs, Phkg2,
Nqo1, Osbpl2, Atp5f1d, Cdca3, Stau2, Rpl39, Faim, Zfp850, Srbd1, Gmeb1, Elovl1, Golph3l, Mtcl2, Mrpl16, Rnaseh2c, H3-3a, Ifrd2, Gm5148, Brap, Csnk1g1, Jmjd6, Ubfd1, Fastkd3, Snx7, Scml4,
Aqp11, Stard3nl, Nuf2, Hivep2, Pop4, Psmd2, Gm11042, Zfp513, Syncrip, Sf3b2, Atp6v1a, Rdm1, Gm42878, Gprasp1, Sox11, Ube2k, Phf21a, Stt3b, 1700056E22Rik, Spryd4, Slc35d1, Cnih4, Lpar1, Dip2b, Fgfr1op2,
Mpz, BC025920, Psma1, Romo1, Dok4, Gtf3c4, Heatr5b, Dcxr, Fam110d, Fam3a, Lipt1, Tanc1, Zfp629, Trim59, Tmem256, Cntn6, Ddit4l, Selenov, Casp3, Pdzd8, Spats1, Airim, Cox10, Prss23, Cherp,
Srpk2, Patz1, Elf2, Rap2c, Gabpb2, Prss36, Ell2, Gbp6, Sgta, Esrra, Arhgap20, Vhl, Rps7, Ift38, Nmrk1, Gm15446, Pdpr, Klf11, Lias, Mgat2, Vma12, Usp43, Ubc, Tefm, Eri3,
Ccdc15, Mafb, Sdr39u1, Bex3, Ccdc50, Psmb4, Crk, Fignl1, Otud7a, Gng10, Gna11, Herpud1, Ptprn, Cnp, Rtcb, Nucks1, Tspyl3, Mmgt1, Rps8, Cript, Tmx2, Dlg5, Zfyve19, Kdm5d, Calm1,
Tcaf2, Rala, Nicol1, Pinx1, Ssr2, Hirip3, Lzts3, Cdc40, Stmn2, Fam98c, Scp2, Cop1, Steap2, Arl6ip6, Eif4g2, Tpt1, Cux2, Ptprd, Mrps25, Ptpn2, Siae, Rbm25, Triap1, Sfr1, Grin2a,
Acaa1a, Mpnd, Ccdc116, Tex2, Ntpcr, Thap7, Gstcd, Ube2ql1, Jdp2, Med13l, Ppp1r12b, Ralgps1, Hspa4, Dpcd, Lyar, H2ac23, Zfp458, Cap1, Inpp4b, Plekhb1, Rrp1, Emb, Lrrc51, Elk1, Tox4,
Polr2a, Pex5, Rad51d, Bcl2l12, Stard3, Tedc1, Mpv17l2, Dnal4, Cfap46, Zfp81, Rps21, Scfd1, Apbb1, Samm50, Ido2, Kcnj11, Amer2, Kdelr2, Glg1, Mid1, Tet3, Afap1l1, Zfp524, Cnot6l, Lrrc4c,
Ptrhd1, Slc5a6, Abcg2, Ank2, Ykt6, Tsc22d4, Slc67a2, Nfrkb, Rnf8, Stmn4, Naa12, Dnai7, Echs1, Dnajc1, Fam78a, Maoa, Tab3, Cnot7, Lhfpl4, 2210016L21Rik, Cep19, Snx14, Synj1, Ift70b, Mtg1,
Sp100, Ube2l6, Arhgap11a, Fam229b, Fam114a2, Dpm1, Pmel, Rnf6, Stk3, Ncapg, Furin, Dync1h1, Tbc1d8, Zfp512, Apobec3, Fibin, Ark2c, Rc3h1, Nos1ap, Mipol1, Zfyve27, Tlk1, Taf15, Brix1, Ccdc93,
Sars2, Cep76, Thumpd2, Uevld, Adnp, Tbp, Bcap29, Ppm1a, Klf13, Xtbd1, Myd88, Hdac9, Crlf3, A130057D12Rik, Ppia, Tpm2, Slc29a3, Dcaf13, Psmd10, Glrx3, Net1, Dynlt1, Auts2, Ano5, Tmem243,
Nit1, Bnip1, Hadh, Rrp1b, Rwdd2b, Larp4b, Megf11, Zfas1, Kmt5b, Fbxo25, Nadk, Zpbp, Gpr137, Tcta, Fry, Dnai4, Rps19bp1, Vipr1, Naga, Pkp4, Bola2, Polr3k, Calb1, 2700049A03Rik, Gabra4,
Il17d, Map4k4, Eif4ebp1, Inpp5f, Ptgs2, Deptor, Acsl4, Xpo5, Aimp1, Kif20a, Psmd4, Minar2, Srp72, Lbr, Mdh2, Pacs1, Gar1, St8sia4, Lims1, Slc35f4, Lgr4, Cabp7, Sdk2, Rab11a, Vps37b,
Zfp606, Sugct, Dock7, Spaca6, Syt6, Ficd, Tbl1xr1, Cenpk, Arhgap19, Rnf216, Cacnb2, Gpalpp1, Fcf1, Dnm2, Eef1a1, Rrbp1, Ipp, Lca5, Scap, Cracd, Cdh6, Mrps5, Enox2, Pdia4, Ddx20,
Strada, L3mbtl3, Cbx8, Syngr3, Kcnk9, Atf4, Kcnk2, Trappc12, Commd1, Mbd4, Txn1, Atpaf2, Crocc, Miox, Atxn2, Astn1, Sarm1, Smad7, Swap70, Vrk2, Cys1, Nudt1, Fyn, Zbtb43, Dnal1,
Ptp4a1, Eif3c, Brd1, Tmod2, Tmem14c, Tprg1l, Yeats4, Dctn3, Mki67, Sigmar1, Cse1l, Bckdhb, Cops5, Cab39l, Liat1, Fbxw5, Slc1a6, Terf1, Dym, Eloa, Prkag1, Rab24, Matn2, Agl, Negr1,
Tti1, Ephb6, B3galt6, Catspere2, Rps27l, 3110001I22Rik, Pbx1, Scn1b, Zbtb24, 1810010H24Rik, Gls, Ribc1, Trmt44, Meaf6, Zbtb21, Dpp9, Tomm40l, Chtf18, Abcd3, Med29, Foxj3, Dph2, Tpgs1, Gm5444, Zfp141,
Adamts3, Scn3b, Lmnb2, Arl6, Pcyox1, Sys1, Mpc2, Dst, Sos2, Ca2, Lsm14b, Sh3bgrl2, Ppp4r3b, Usp38, Tmtc3, Mrpl49, Fbxo2, Cebpa, Tgm2, Rcbtb2, Thap4, Fam168a, Zc3h12c, Rhog, Mgat4c,
Inka1, Cul3, Senp6, Map4k3, Pole, Stil, Bbs9, Ephb2, Nhp2, Hbegf, Amfr, Cmtm8, Trim9, Vamp2, Scara3, Pa2g4, Kiaa0100, Cip2a, Apex1, Mtpn, Zfp444, Pi4kb, Itfg2, Trp53rkb, Snupn,
Atg9a, Rtkn2, Rab38, Dnajc17, Ptma, Phf21b, Bbc3, Dbndd2, Spast, Sirt6, Ppm1k, Atxn7l2, Rer1, Ndp, Marchf8, Zfp449, Cxxc4, Itpr3, Nup93, Bscl2, Sprtn, Rap1a, Bcap31, Ruvbl1, Zc2hc1c,
Me1, Paf1, Socs5, Zfp953, Scd1, Nap1l1, Dpy19l3, Prickle1, Myl12a, Mrpl39, Gtf2e2, Spryd3, Igdcc3, Mtus2, Nt5m, Mafg, Sesn3, Dek, Ccdc137, Tspan9, Atp8b2, D2hgdh, Tbc1d10a, Traip, Mapkap1,
Hspd1, Pold1, Zfp423, Tert, Sp1, Arid1b, Gm9955, Slc25a15, Mrps33, Txndc9, Mrtfa, Hmmr, Ninj2, Rttn, 4933406P04Rik, LTO1, Tns1, Qrsl1, Ergic1, Mtfr1l, Echdc1, Prpf31, Snapc2, Zfp119a, Eif2a,
Donson, Ddx21, Cmtr1, Tmem138, Klhl26, Tsen2, Zfx, Tmem60, Coprs, Zbtb10, Anks3, Gga1, Arhgef2, Thg1l, Kcns2, Mettl13, Fbxo48, Spata31e2, Tcerg1, Elavl1, Nhsl2, Cntn4, Ptrh2, Pam16, Styxl1,
Arhgef7, Fbxl4, Wtap, Sfi1, Sox6, Gm42791, Ccdc160, Ap1g2, Numa1, Lrrc4b, Calr, Timm10, Rps6ka4, P2rx4, Klhl32, Smad3, Cct3, Afg2a, Slc25a25, Myl12b, Tra2a, Ftsj3, Rbm39, Mon2, Palb2,
Sh3bgrl3, Lyrm7, Cox17, Fmnl1, Sac3d1, Phactr4, Zfp1, Ing4, Rnf123, Mrpl57, Cmbl, Fbxo28, Ptprz1, Psma7, Tmem167b, Ubl3, Fbxo22, Snhg16, Adprh, Prkrip1, Cetn4, Yes1, Map2k6, Copg1, Mybl2,
Fbxl6, Ift22, Ric8a, Abcb4, Dhx29, Tcf4, Maml3, Caprin1, Bend7, Ensa, Fsd1l, Crygn, Pdrg1, B230307C23Rik, Bcl7c, Tmem214, Adi1, Nipsnap1, Smarca1, Mrps12, Dusp18, Zfp1003, Dclk1, Ranbp6, Cflar,
Camsap1, Pdzd7, Cyp4v3, Zfp263, Mrgpre, Rnf217, Slc49a4, Hsdl2, Tex261, Rps25, Gcnt4, Faap100, Imp4, Zcrb1, Ndufb3, Rab3il1, Asb3, Nyap2, Rdh11, Robo1, Efl1, Ssc4d, Bnip2, Ipo4, Chd1,
Crtac1, Bmpr2, Ttbk2, Ewsr1, Slc25a26, Sanbr, Mrpl53, Arpc5, Taok1, Tmcc3, Eif1a, Erlin1, Amer1, Utp23, Inha, B4galt1, Tpd52l2, Evi5l, Zfp667, Commd3, Msrb3, Smc1a, Chd8, Sec22a, Foxk2,
Ptp4a3, Rab34, Slc25a38, Rpl23, Rab11fip5, Pofut2, Ptbp2, Mapk8ip2, Fah, Sdhaf3, Ccdc86, Bahcc1, Ints10, Ccnt1, Kctd10, Rasgrp1, H2-T22, Rcan1, Mtf1, Exosc2, Cby1, Slitrk4, Hrh3, Arfgef2, Hnrnpdl,
Rab33b, Ccdc25, Htr4, Raly, Ncbp2, Tmem141, Itpk1, Gpsm2, Abcb6, Zfp120, Zfp341, Ybey, Plppr5, Chkb, B3galnt1, Lrp1b, Dnajc27, Zbtb7b, Pde6d, Ing3, Esf1, Lingo2, Gm16253, Cnpy3, Zfp219,
Srd5a1, Tmem161b, Rad9b, Pbxip1, Smim30, Pim2, Dhdh, Zfp868, Pdcd7, Hnrnph1, Syn2, Mtmr9, Golga4, Smarca4, Zfp768, Caskin2, Btbd7, Socs4, Sbno2, Eif4a1, Pik3r4, Ggn, Ogdh, Mvb12b, Ccdc43,
Msh2, Nek2, Atp8a2, Borcs7, Pate2, Pierce2, Galnt17, Leng1, Foxo3, Ppox, Zfp27, Ubac2, Pigu, Spg11, Exosc3, Cacng2, Dpys, Nkpd1, Arhgef10, Exo1, Coa5, Purb, Uchl1, Cdc27, Gm20390,
Mthfs, Dguok, Txndc15, Ofd1, Pi4ka, Bhlhe40, Cfap410, Cxadr, Drg1, Ssb, Ttc16, Ramacl, Lin7b, Sash1, Golga2, Tmem132a, Mtfmt, Atp6v0b, Zbed6, Ctdspl2, Niban2, Snx4, Gdpd5, Ercc5, Armh1,
Ank3, Tsc22d3, Ddx56, Arih2, Ctsd, Pcdh7, Reep5, Snap47, Flywch2, Cct5, Cyb561, Napa, Usp47, Yjefn3, Hacl1, Ndufs7, Tmem179, Dtd2, Smarcal1, Zc3h4, Ccdc92, Smg6, Akap7, Utp25, Fmnl2,
Cpe, Sik1, Tmed10, Mfn2, Scrn2, Ndufb2, Myo1b, U2surp, Mapk4, Txnl4a, Lima1, Ciao2b, Irf3, Etv4, Tmem237, Gas2l3, Zkscan6, Cenpq, Eeig1, Cenpm, Fabp7, Tars3, Sem1, Ece1, Maff,
Naa30, Slc23a2, Mtch2, Msantd2, Vps25, Rcor1, Saxo6, Atg13, Cyrib, Ehmt1, A930002H24Rik, Skp1, St18, Mrps17, Syp, Mettl25b, Dedd2, Nle1, Ccdc88a, Slc7a6os, Btd, Dcun1d3, Slc7a1, Dach1, Selenon,
Capzb, Emg1, Siah1a, Fbxl15, Zcchc14, Rccd1, Rack1, Srpra, Trappc1, Slc2a6, Dzank1, Gbp7, Plekhh3, Cyld, F11r, Klf8, Pou2af3, Lin9, Dnah6, Gnmt, Spats2l, Zfyve28, Tox, Plcd4, Csdc2,
Ubr5, Zbtb5, Picalm, Sall2, Tm9sf4, Tfb2m, Tmem170, Aldh3a2, Trmu, Gemin6, Stmn3, Hnrnpr, Slirp, St13, Mnat1, Mex3a, Cenpp, Fam216a, Kbtbd7, Lmo1, Hspa12b, Trmt5, Ppdpf, Frat2, Eef2k,
Cenpc1, Psma4, St8sia5, Zcchc7, Api5, Armc2, Leprot, Mto1, Cox6a1, Srsf5, Xkr4, Rhoc, Dbnl, Cyfip2, Gpr45, Iqgap2, Ly6e, Sec23a, Pla2g15, Zw10, Pfkfb2, Tor1aip1, Dhx30, Smarcad1, Mzt2,
Samd8, Dnaja4, Eml3, Mtap, Plk2, Acss2, Tmem81, Ttc9c, Hist1h2ap, Ccn2, Herc1, Asah1, Mrps10, Kctd15, Snrpd3, Ppp1r14b, Opa3, Wwc2, Rps12, Huwe1, Rangrf, Ccnj, Gemin8, Rps3a1, Setd2,
Slc12a2, Plcg1, Lurap1, Timm29, Kcnj9, B4galt3, Gapdh, Zfp251, Zdhhc6, 2310033P09Rik, Ggh, Ncor2, Atp13a3, Chchd1, Ppp1r16a, Setd1a, Col19a1, Gusb, Tspan6, Fbh1, Ptprs, Ccdc51, Atp1b1, Pdxp, Cibar1,
Ahcyl2, Pank3, Cox4i1, Tgfbrap1, Hmgb1, Slc1a3, Cacna1b, Ctdsp1, Trib2, Csnk2a2, Arhgap42, Zfp60, Uqcrc1, Ivns1abp, Mrps31, Uqcc1, Rpl6, Ubl5, Plek2, Wnk2, Tbata, Chd2, Tsacc, Tma7, Gm5113,
Commd9, Dhrs13, Snx2, Ecpas, Rps17, Rpusd2, Phospho1, B3gat1, Pcif1, Trip4, Ttc27, Brsk2, Ski, Lhfpl2, Sirt2, Akap8, Rab43, Bicdl1, Bpnt1, Cert1, Dpp6, Zswim5, Trappc10, Ttc1, Nceh1,
Sv2a, Kif2a, Unc45a, Dctn4, Oxld1, Nubpl, Naa15, Epc1, Flad1, Gm27021, Acbd4, Mycbp2, Elp3, Dnpep, Bloc1s6, Isca2, Mtfr1, Egr1, Tbc1d14, Csnk1d, C2cd5, Snapin, Glmp, Rpl3, Spef1l,
Atp5mc3, Ecd, Epo, Entr1, Ddost, Wipf2, Cadm1, Nars2, Rbm3, Gpr156, Zfp90, Zbtb38, Slc44a5, Plekha8, Itgb1bp1, H4c1, Eif4e3, Inpp5k, Traf7, Zfp105, Tmem229b, Ctbs, Rita1, Ankrd37, Ptprj,
Pelo, Lyrm2, Cd164, Map4, Klk8, Qars1, Zfp800, Trim16, Hnrnpl, Fam90a1b, Pnck, Mtx2, Cfap69, Memo1, Smc1b, Eid1, Brd10, Ark2n, Dnajc7, Pigh, Mad2l1, Axin1, Prkg1, Chrac1, Tvp23b,
Acp2, Sharpin, Cacul1, Med18, Srl, Scg2, Scly, Thsd7b, Slc66a2, R3hdm2, Gopc, Armc7, Mzf1, Gale, Ppp1r8, Tedc2, B3galt5, Lrrc49, Ss18, Smarcd1, Dnajb11, Pes1, Scarb2, Cdk5rap3, Uba7,
Efcab14, Ksr1, Eaf1, Sstr3, Abi2, Bok, Hycc2, Med24, Col4a2, Zfp563, Peg3, Bbs12, Clptm1, Hmgn2, Nfkbib, Cldn34c1, Arl16, Echdc2, Eef1g, Psmg4, Crls1, Rbl2, Fam98b, D930020B18Rik, Adap1,
Megf8, Klc4, Nelfb, Hs2st1, Tjp1, Eef1b2, Rab2b, Acin1, Dnajc11, Prx, Rbm15, Actl6a, Etnk1, Sec24b, Kat14, Arhgap18, Tmem168, Adat1, Magi3, Eif2b5, Rtl8c, Ext1, Fhod3, Zfp322a, Slc35f3,
Mansc1, Hykk, Rpsa, Agpat5, Akr1b1, 4930447C04Rik, Cul9, Dusp4, Rad54l2, Ppig, Zfp661, Wdr81, Slc4a8, Tmtc4, Ttc21a, Scamp3, Snx11, Itpka, Qsox2, Hyal3, Bloc1s3, Zfp628, Spaca9, Larp1b, Zmym1,
Uqcrq, Xpo1, Hook3, Nmral1, Tmem74, Jade1, Mrps34, Cacna2d3, Psenen, Vstm2b, Cux1, Zfp382, Ubr4, Zfp1006, Mmp15, Lrrc23, Zfp456, Rpl7, Creld1, Ift80, Orai2, Fbxw8, Alg11, Tacc3, Pcgf6,
Timm17a, Cstf1, Abhd17b, Tacc1, Abcb10, Upf3b, Cd99l2, Ankra2, Ing2, Atl1, Atp13a1, Tmtc1, Maco1, Galnt10, Brip1, Antkmt, Rbpj, Mrpl38, Gprasp2, Hepacam2, Cwc15, Elac2, Dhx16, Sugp2, Ctsl,
Alkbh3, Rab3gap2, Golga7b, Cers4, Hivep1, Sprn, Higd2a, Zpr1, Tekt1, Idh3a, Zgpat, Mettl8, Etfb, 4921504E06Rik, Rb1, Gpn1, Utp6, Tmem45a, Mt-Cyb, Garin5a, Eral1, Stard6, Eif1ad, Zcchc18, Ncoa2,
Sema4b, Htr5a, Brdt, Supt20, Igfbp4, Cib1, En2, Cc2d1b, Exog, Tcaf1, Sf3a2, Rbm11, Daglb, Zcchc9, Tbx3, Slit3, Prdx2, Uap1l1, Desi2, Ndufs5, Naa38, 2310057M21Rik, Ankrd16, Coasy, Sqstm1,
Wdr38, Hsd17b10, Cnnm3, Taf1, Rpf1, St6galnac4, Vwa3b, Megf10, Pmm1, Ndufb9, Zc3h7a, Nipsnap3b, Becn1, Srp14, Ap1ar, Zmat1, Pigm, Nedd1, Utp18, Ddit4, Rps20, Nubp2, Col8a1, Xrn1, Slc9d1,
Sf3b3, Mc5r, Zfp809, Numb, Pphln1, Onecut2, Edil3, Tars2, Mtx1, Ddb1, Trex1, Cox18, Trnau1ap, Yipf2, Aplf, Cstf2t, Nicn1, Dlg3, Tmem9, Slc26a8, Rpl14, Rufy4, Itm2c, Satb1, Stn1,
Pnma8b, Polb, Stc2, Rrn3, Sirt1, Abcg1, Paxx, A830005F24Rik, Hunk, Chfr, Snx16, Sft2d2, Dffb, Rpl13, Taf1a, Pcp4l1, Nudt14, Fahd2a, Lama1, Cdk6, Efcab7, Ptpn1, Ppt1, Gspt1, Frs2,
Cep290, Sdf2, Kbtbd4, Heatr5a, Adam12, Tmem79, Snf8, Zbtb34, Zfp30, Invs, Mcm4, Pkdcc, Rnf213, Mdga2, Prkacb, Extl3, Ankrd6, Hdhd2, Sltm, Nemf, Litaf, Ralgapa1, Rbsn, Pcsk1n, Atg16l2,
Obi1, Slc25a36, Myo1c, Ccser2, Cops2, Ibtk, Snx32, Gpbp1, Pin1, 4930519G04Rik, Atpaf1, Mtrex, Usp42, Map2k2, Tufm, Glyr1, Xpo7, Fibp, Itga9, Shb, Rgs9, Neurl1a, Proser1, Tmem129, Zfp553,
Coro2a, Rps26, Mei4, Chn1, Zwint, Ddx11, Cd46, Tysnd1, Nfu1, Zfp454, Pttg1, Rnf32, Rnpc3, Eif3m, Ciao1, Marchf11, Nagk, Yy2, Ift20, Arl1, Caskin1, Mnmip1, Aamp, Wnt11, Rac3,
Tmem140, Fam228b, Zfp101, Als2cl, Selenos, Cdc50a, Nprl3, Anxa2, Gpr19, Twf1, Hrk, Rfx5, Pml, Tyw1, Rptor, Crnkl1, Tmco1, Nptx2, Ap1g1, Cox5a, Mrtfb, Prmt7, Slc45a4, Plch2, Gtf3a,
Smim11, St7l, Fbxo6, Csnk1e, Ppp1r13l, Otub1, Gm10549, Mthfd1l, Taf5l, Mosmo, Ccdc57, Mgat5, Zfp84, Trp53i13, Tbc1d31, Pappa, Zscan29, Hic1, Kif15, Tnfrsf11b, Apbb2, Kash5, Gcn1, Atp7b, Bcan,
Vps51, Ltn1, Atg14, Sstr4, Tsen54, Mrps26, Crim1, Tspan17, Zfp804a, Pum2, Spef1, Coq4, Gabrb1, Trappc4, Prepl, Fdps, Umad1, E130114P18Rik, Btaf1, Atp5mg, Tuba1b, Slc20a2, Miga1, Eif2b2, Mrpl30,
Yipf4, Leprotl1, Atxn7l1, Phf6, Chd6, Naa35, Pmm2, Cgnl1, 2810021J22Rik, Nkx3-1, Stxbp4, Rtn2, Zfp35, Lrrtm4, Asxl3, Mrpl45, Hdac1, Coxfa4, Mettl9, Pmf1, Serinc1, Yif1a, Ccnd3, Zfp472, Tnfaip6,
Hint1, Lekr1, Rnf24, Ralgapb, Abcb1b, Rufy3, Srsf7, Scfd2, Faim2, Slc75a1, Sntb2, Cul7, Gm10715, Asic1, Sdcbp, Pygb, Ice1, Atad3a, Mbd3, Dmxl1, Depdc5, Sirt4, Unk, Wdr59, Ttbk1,
Cyb561a3, Aacs, Uhmk1, Exosc8, Kazn, Tspan18, Rnf146, Arhgef10l, Drap1, Zfp287, Mettl2, Gucd1, Polr3gl, Rab8a, Stx2, Limk2, Pwwp2a, Ipmk, Susd1, Smim26, Parp4, Alad, Ggps1, Akap17b, Stx1b,
Scnn1g, Nkiras2, Secisbp2l, Zfp691, A730015C16Rik, Suco, Senp7, Hid1, Fam131b, Dennd1a, B3glct, Myg1, Lats2, Mcph1, Armcx1, Coa7, Phc3, Rrs1, Grb2, Wdr36, Kctd5, Chmp7, Anks6, Zeb2, Fam222a,
Wdr37, Cnot4, Rex1bd, Ubald1, Chd9, Cetn3, Gfod1, Rgs10, Ap2s1, Emc8, Noa1, Scg3, Wbp1, C1ra, Klhdc4, Spata6l, Auh, Pcdh1, Tmt1a, Gtf2i, Syngr1, Gabrb2, Thtpa, Orc6, Leng8,
Hmces, Mapk7, Atp5mc1, Gpr83, Gabrg1, Cmc2, Paip2b, Zfp229, Nek8, Dcaf12l1, Nucb2, Slc41a3, Pogz, Abl2, Ipo9, Atg12, Slain1, Calcoco1, Apc2, Pycr2, Svep1, Ctnnd2, Rps2, Ypel3, Dop1b,
E2f6, Mmadhc, Gpr3, Hs6st3, Prpf3, Siah1b, Nlgn3, Ankrd39, Adck2, Prdm15, Ogfod3, Camkmt, Dus2, Rps23rg1, Trim23, Pdlim7, Nlk, Cirsr, Hdgf, Fam171b, Stxbp6, Slc1a4, Celsr2, Haus1, Nap1l4,
Rnf215, Zfp316, Nxph3, Prr12, Tfap4, Cdh23, Gna13, Akap13, H2bc27, Gm8113, Washc4, Kat8, Ccdc89, Zfp810, Spock2, Dnajc14, Baz2b, Prkag2, Tmem150c, Nubp1, Slc38a12, Ptbp1, Mapda, Serpinb8, Pdia3,
Adgra2, Asap2, Gap43, Dusp19, Col9a3, Hnrnpa2b1, Acad8, Btg1, Stk36, Camk2b, Ube2g1, Nub1, Slc29a1, Nktr, Rrad, Il1r2, Raver1, Nfxl1, Lactb2, Parl, Zfp932, Elk3, Tgfb2, Tgfb3, Ache,
Neil1, Gpatch2l, Ube2e1, Cutc, Itch, Ndufb8, Tollip, Ggnbp1, Actn2, Sap30l, Cmip, Arl6ip4, Rpl22, Mid2, Anapc15, Hps1, Polk, Phlda3, Ctxn2, Ccnt2, Efnb1, Sesn1, Esyt2, Zmiz2, Gcsh,
Wdr33, Rab1a, Nkd1, Fam78b, Slc25a4, Brpf1, Tmem38a, Gpat4, Spsb1, Tenm4, Rhbdd3, Kat2a, Wsb1, Spcs3, Zfp658, Slc30a4, Kdm2b, Col27a1, Hnrnpa1, Stoml2, Zmynd12, Spg7, Elf1, Cetn2, Cry2,
Synrg, Acads, Ehd4, Zfp759, Yipf5, H2aj, Dchs1, Actr2, Rnf208, Qtrt2, Zc3hav1l, Smdt1, Sh3gl2, Lamp1, Meis1, Map3k12, Chrna4, Egln1, Ccdc171, Smap2, Ppp1cc, Ptprm, Cyhr1, Zfp111, Fcho2,
Tbrg4, Cfap97, Ric1, Bcl10, Drc1, Fzd5, Dnhd1, Magohb, Ube2j1, Ddx17, Gorab, Gm9945, Mcts2, Lrrc41, Nagpa, Sart1, Pycr3, Gm43738, Tmem64, Mief2, Slc26a11, Thap1, Cebpd, Atp6v1b2, Oxsr1,
Kctd2, Rad23b, Npy1r, Ttll11, Amot, Thumpd1, Zfp87, Cystm1, Rbm8a, Gab1, Armc3, Herc2, Ep400, Gpr180, Emc10, Pop7, Dag1, Sdhaf4, Lrrfip2, Oprl1, Xpot, Large1, Fam13c, Ptges3, Arhgap10,
Abcf1, Xab2, Rpn2, Tgfbi, Crot, Mkks, Kansl2, Cep44, Fn3k, Spc25, Prkcb, Lrrc45, Armh4, Zdhhc9, Tmem219, Tcp11l1, Zfp956, Ttc17, Dhx40, Ca3, Maip1, Gm5464, Prpf40b, Rtl5, Washc5,
Casp8ap2, Matcap1, Ypel5, Mtf2, Gapvd1, Hmgcl, Cnot6, Hipk4, Spcs2, Fgd5, Poglut2, BC034090, Hbp1, Pdap1, Gtse1, Pet117, Tsr3, Emsy, Zfp958, Mgat5b, Nbdy, Poc1a, Ctdsp2, Tm6sf1, Dicer1,
Asxl2, Mphosph6, Stx11, Tbc1d9b, Anapc11, Vps4b, Mapk14, Gins2, Psap, Cars2, Sbf2, Tob2, Golga3, C1d, Urm1, Tmem116, Sec22b, Slc36a1, Efna4, Mia3, Egln2, Mdp1, Rnf138rt1, Zbtb48, Nxt2,
Dck, Ubn1, Marchf3, Ppp2r1b, Atp2b1, Acat2, Tln1, Kdm4d, Mapkapk3, Pim3, Hlcs, Tmed5, Tor3a, Fancd2, Leo1, Anapc4, Nav3, Fbl, Dennd4b, Fam20b, Kcnab2, Dhps, Tbc1d17, Tigar, Cisd3,
Mlx, Nom1, Cdk5rap2, Nudt22, Alg6, Camta1, Bmf, Atg5, Baz1a, Tmem63c, Dcaf8, Usp20, Kcnh3, Tbc1d9, Brinp1, Apba2, Rufy2, Nr2f2, Mfap3, Xiap, Gtf2f1, Nup35, Cdh24, Smarca5, Mettl26,
Nmbr, Tmem70, Psmd7, Lasp1, Mast1, Mrps2, Smim7, Fus, Pakap, Sparcl1, Creld2, Rwdd2a, Dock4, Atp5f1b, Rcc1, Cs, Cenpi, Plec, Gskip, Psph, Bdh2, Dclre1b, Psme4, Macf1, Lamc1,
Pip4p1, Mrps30, Osbpl10, Gm49342, Tor1b, Tspan12, Tlcd1, Dars2, Dcun1d1, Rpl12, Kcnk6, Napg, Zfp644, Tom1, Ubap2l, Cbfa2t2, Derpc, Acyp1, Pak2, Sumf1, Cxxc5, Ccdc134, Trrap, Fnbp1l, Sclt1,
Hspa4l, Gns, Pgap2, Gna14, Map2k5, Mcmbp, Rnf138, Bclaf1, 6330409D20Rik, Hyls1, Vps35l, Dusp1, Slc24a4, Hace1, Bcl3, Txndc17, Cdc42bpa, Ruvbl2, Faf2, Ccndbp1, Fdxacb1, Zfp280d, Arpc1a, Btn2a2, Pcsk1,
Cops7b, Dhx37, Msh4, Dph6, Nup43, Lig4, Ggact, Pafah1b1, Icam5, Fam8a1, Zfp719, Abcb7, Yars2, Ift172, Ncaph, Pde10a, Cbr3, Pde12, Ccng1, Rab12, Cdh8, Tmf1, Zfp882, Pex11a, Ascl4,
Rnf149, Txndc5, Ciao3, Aldh9a1, Lck, Uxt, Galk1, Commd1b, Mbtps2, Ttc39b, Ahsa2, Marchf5, Ssr1, Mtco2, Rflnb, Ercc3, Fut10, Cpsf4l, Nt5c2, Kcnt2, Txnrd1, Aldh1b1, Armcx4, Trip11, Ppp1r14c,
Zfp248, Ctps2, Fbxw4, Gadd45g, Tmem143, Abt1, Dusp16, Snap23, Slc25a42, Micos10, Arpc4, Socs3, Celf1, Dtna, Rabl3, Cacfd1, Mthfd1, Ldaf1, Clic4, A430033K04Rik, Ctr9, Tmem176b, Lemd1, Phf12, Smg1,
Mtus1, Traf2, Ube2v1, Zfp94, Nr3c2, Zfp354b, Calm3, Zfp787, Spon1, Myo19, Topbp1, G3bp2, Sumo2, Apbb1ip, Herc3, Dusp3, Hpf1, Dhx36, Pianp, Ramp2, Klf10, Morc2a, Mchr1, Hip1, Adam17,
Arg2, Ywhah, Kif13b, Nap1l3, Abca7, Glmn, Trim2, Zfp687, Aldh2, Birc5, Atf2, Os9, Snai1, Mars1, Rabif, Dynll1, Ppp3r1, Tmem18, Trnp1, Gpx1, Lypla2, Nemp2, Sbk1, Mtmr3, Ammecr1l,
Timm44, Etv1, Nedd8, Atraid, Blm, Tbc1d5, Insc, Got2, Rbl1, Gm9925, Derl1, Wdr45b, Dynlt2b, Eif3h, Ube2d1, Lig1, Itga4, Prrg2, Nmnat1, Olfml2b, Atrnl1, Hsp90ab1, Csnk1g3, Apoh, B2m,
Mtnr1a, Psme3, Rph3a, Apeh, Fstl5, Pask, Ttc41, Asnsd1, Rnf187, Nmnat2, Ptch1, Ptcd3, Zfp770, Pcdhgc5, Podxl, Zfp184, Suox, Shisa4, Gen1, Zfp945, Gtf3c3, Gabarapl2, Tspyl5, Abhd18, Gm21985,
Atp5pf, Endod1, Cdan1, Bend6, Sco1, Sub1, Mindy3, Plin3, Zscan2, Gemin4, Zfp975, Dpf1, Rlf, Sh2b1, Pld3, Brf1, Tnfaip8, Abl1, Zkscan4, Klhdc3, Cd2ap, Cog5, Pheta2, Tmem19, Zfp189,
Cdkl3, Cd151, Msl2, Prrt3, Sc5d, Map6, Spag1, Glud1, Cep68, Nyap1, Uba6, Arpc2, Prdx3, N4bp2, Rhpn2, Exd1, Prpf4b, Myh9, Zscan21, Iqck, Zfp65, Mrpl10, Emc4, Stx18, Laptm4b,
Rab18, Cdipt, Map2k4, Mettl25, Nrg2, Hdac6, P2rx3, Rpl23a, Cped1, Mrpl50, Ube2w, Plekha7, Anapc1, Med17, Snx13, Spin4, Ndufaf7, Cenatac, Helq, Scd2, Cplane1, Zfp771, Cep85, Wdfy2, Tmem65,
Tfcp2, Vangl2, Odf2l, Palld, Fancl, Fhip2b, D630045J12Rik, Slc25a14, Brca2, Arrdc3, Upf1, Septin8, Kctd13, Ufm1, Sh3yl1, Alyref2, Slc4a1ap, Kptn, Cant1, Trmt10a, Gm28557, Kif4, Asphd2, Wbp11, Rab5if,
Kat5, Src, Socs2, Dpp8, Tnfrsf21, Ltbr, Nlgn1, Rfx4, Pigf, Tmem11, Tmem242, Srrm3, Dazap2, Akirin1, Tmem186, Six5, Rbm14, E2f7, Tmem62, Irak2, Ebag9, Itgb1, Atp5mj, Tiprl, Fkbp4,
Lrrc73, Rpia, Per1, Tbc1d19, Alk, Cth, Foxm1, Prrc2c, Anapc13, Rbm27, Ndufaf4, Cops4, Nsun2, Med15, Dennd4a, Klhl25, Osbp, Rasgrp2, Tspoap1, Mxd4, Kif22, Extl1, Ccdc112, Tbc1d32, Tnip2,
Fgd1, Drosha, Qtman, Trip12, Ppp1r35, Cplane2, Mrpl21, Dnajc13, Ube2e3, Lgi1, Clptm1l, Ncam2, Arhgap4, Trf, Rnf40, Luc7l3, Snrpg, Ttc21b, Tmem126a, Nol9, Napepld, Gypa, Ndc80, Katnal2, Kpna2,
Smu1, Snx29, Fmo5, Mycn, Ntan1, Gm37988, Aptx, Pus10, Rps6, Tcn2, Lrp8, Egf, Dnmt3a, Cdkn2aip, Maml1, Frg2f1, Robo3, Nckap5l, Lhpp, Ppp2r3c, Mtrf1l, Cactin, Zfp7, Taok3, Ppil3,
Oxr1, Gtf3c2, Cntnap5a, Grsf1, Ptpn5, Ppp1r3c, Tcf24, Rnaseh2b, Frs3, Kif16b, Zswim7, Cotl1, Btbd6, Med25, Mettl27, Dync2li1, Hkdc1, Sgsm2, U2af1l4, Nfkbiz, Crem, Wdr70, Rab3b, Poli, Snrnp35,
Asns, Schip1, Dlg1, Ap4b1, Ulk4, Siral2, Cyc1, Cnnm4, Wif1, Vgll4, Ptgis, Rps24, Eci2, Gpaa1, Pfkfb4, Slc22a4, Mrm3, Tep1, Bphl, Rps15a, Mtcl1, Ywhab, Uqcc2, Cc2d1a, Cln6,
Elapor1, Nol4, Trmt61a, Taf6, Gnpat, Rpgr, Ccne2, Aars2, Gng12, Rassf1, Tmem80, Mif4gd, Wdr93, Scamp4, Xkr5, Spred2, Map10, Atp9a, Atxn1, Antxr2, Samd5, Jak2, Eef1e1, Ccbe1, Ulk2,
Vapa, Lgals8, Nudcd1, Dtnb, Msrb2, Fchsd1, Med1, Gfod2, Eogt, Arhgap17, Clock, Ecsit, Gpam, Klc2, Tst, Dcst1, Mreg, Dohh, Cyth3, Tbccd1, Med14, Timeless, Usf2, Aph1a, Nek11,
Gtf2ird2, Ubap1, Dcun1d5, Slc19a1, Praf2, Aar2, Slc35h1, Imp3, Slc38a9, Fth1, Cox16, Metap1, Wdr43, Kcnt1, Dnah7b, Zfp467, Hhipl1, Ywhaz, Serinc4, Thap2, Ahsa1, Itgav, Cdca8, Setd5, Pwp1,
Socs1, Vps50, Tmem106c, Kif21a, Arhgef9, Cacnb4, Smim10l2a, Gm11168, Tmem106b, Dync1li2, Glrx2, Ero1a, Ctdspl, Nat10, Wdr1, Mroh8, Tmed9, Eif3g, Tom1l1, Rnf44, Ankrd40, Fbxo42, Pyroxd1, Atp8b5, Myo18a,
Hnrnpd, Rtel1, Polr2e, Agps, Phykpl, Zfand5, Rela, Sebox, Rrm2, Lrrc3, Arid3b, AW146154, Cdc123, Fam114a1, Dlgap5, Mcm2, Shkbp1, Kctd8, Hectd3, Ube3a, Ccpg1, Ttpal, Hspbap1, Asb4, Dcaf6
